Organism: Rattus norvegicus
Source: Rat Genome Database, Mammalian Phenotype annotations

Genes whose perturbation gives this phenotype (7):
- Atm (ATM serine/threonine kinase): PMID:27895165
- Pon1 (paraoxonase 1): PMID:30262871
- Rag1 (recombination activating 1): PMID:23364523; PMID:23150522; PMID:23136839
- Cd247 (Cd247 molecule): PMID:24343121; PMID:36548630
- Lep (leptin): PMID:22948215
- Il2rg (interleukin 2 receptor subunit gamma): PMID:29688994
- Cftr (CF transmembrane conductance regulator): PMID:24608905

Further genes annotated to more specific terms (1):
Rag2

Phenotype: decreased T cell number
fewer than normal T cell numbers
Identifier: MP:0005018
Synonyms: decreased T cell count; decreased T-cell count; decreased T-cell number; reduced T cell number; reduced T lymphocyte number; reduced T-cell count
Parent terms: is a decreased lymphocyte cell number; is a abnormal T cell number
Child terms with annotated genes: decreased thymocyte number (3); decreased double-positive T cell number (1); decreased alpha-beta T cell number (3)
